# 1-phosphatidylinositol-3-kinase activity

Organism: Danio rerio
Source: Gene Ontology annotations
Aspect: molecular function
Evidence codes: IBA biological aspect of ancestor; IEA electronic annotation

Catalysis of the reaction: a 1-phosphatidyl-1D-myo-inositol + ATP = a 1-phosphatidyl-1D-myo-inositol 3-phosphate + ADP + H+.

Genes annotated directly (4):
- pik3cg (phosphatidylinositol-4,5-bisphosphate 3-kinase, catalytic subunit gamma): enables, IEA; IBA
- pik3ca (phosphatidylinositol-4,5-bisphosphate 3-kinase, catalytic subunit alpha): enables, IEA; IBA
- si:rp71-17i16.5 (si:rp71-17i16.5): enables, IEA; IBA
- pik3cb (phosphatidylinositol-4,5-bisphosphate 3-kinase, catalytic subunit beta): enables, IBA

Genes annotated directly: enables, IEA (5):
pik3c2a, pik3c2b, pik3c2g, pik3c3, zgc:158659

Identifier: GO:0016303
Synonyms: 1-phosphatidylinositol 3-kinase activity; PI3-kinase activity; PI3K; PtdIns-3-kinase activity
Parent terms: is a phosphatidylinositol kinase activity
